Organism: Arabidopsis thaliana
Source: Gene Ontology annotations
Aspect: cellular component
Evidence codes: IDA direct assay

Genes annotated directly (4):
- DL3 (dynamin-like 3): located in, IDA PMID:20231465
- DL1 (dynamin-like protein): colocalizes with, IDA PMID:20231465 | located in, IDA PMID:20231465
- AT1G03050 (ENTH/ANTH/VHS superfamily protein): colocalizes with, IDA PMID:30272028
- AT4G02650 (ENTH/ANTH/VHS superfamily protein): colocalizes with, IDA PMID:30272028

Further genes annotated to more specific terms (4):
- AT5G22780 (Adaptor protein complex AP-2, alpha subunit)
- AT5G46630 (Clathrin adaptor complexes medium subunit family protein)
- AT1G47830 (SNARE-like superfamily protein)
- alpha-ADR (alpha-adaptin)

GO term: clathrin-coated endocytic vesicle
A clathrin-coated, membrane-bounded intracellular vesicle formed by invagination of the plasma membrane around an extracellular substance.
Identifier: GO:0045334
Parent terms: is a clathrin-coated vesicle; is a endocytic vesicle
Child terms with annotated genes: clathrin-coated endocytic vesicle membrane (4)
